RUNX1 regulates transcription of genes involved in differentiation of myeloid cells
Homo sapiens, miEAA, miRPathDB Reactome mature

microRNAs (2):
hsa-miR-125b-5p, hsa-miR-628-3p
